Organism: Gallus gallus
Source: miRDB v6.0
Method: targets predicted by MirTarget, scored from 50 to 100; a score above 80 is most likely real

Predicted targets, score 80 to 90 (93):
SLC13A1 MTF2 LPIN2 KIF1B ZNF207 CYB5D2 IGFBP1 VCAM1 GPR141 SALL3 FBXO28 TMEM43 CHD7 NEUROD6 NBEA RRAGD NPEPL1 APIP FABP5 TRH ERRFI1 ANKRD12 GATA2 YWHAG ARRDC3
NEK4 PCSK1 VWA3A TENM1 GUCY1B3 LRRTM1 PAFAH1B1 IGDCC3 RAB43 PURG ARF1 HPS3 SFR1 CEP97 GPR149 PAK1 ICA1 ELAVL1 PAIP2B AMMECR1L RPS6KA3 HS3ST1 FAM76B EPS15 PEAK1
MTX3 RIT2 TRIM59 NUCB2 RFC3 SLC24A4 NAP1L4 G3BP1 CLASP1 ITIH5 RC3H2 PANX1 ZFAND4 OR5AS1 KIAA1549L PHACTR3 ZRANB3 CDK19 GRK7 AQP4 CEP128 SMAP1 C6orf62 ZNF639 GFRAL
REV3L PDC TES SGTA GOSR1 ATXN3 IPO7 SAR1B MAB21L3 PITX2 WBSCR17 SERINC5 HAPLN1 SP3 ZFC3H1 THAP10 ZDHHC3 NAA16

Predicted targets, score 90 to 100 (41):
ANGPTL5, ARID4A, CASD1, CCDC127, CCNG2, CLVS2, CPEB2, CSDE1, CSMD3, DYNC1LI2, EDIL3, EHMT1, ELAVL4, ENS-1, ENTPD2L, ERCC6L, ERNI, FYN, GARS, GPC4, HIPK3, HNRNPDL, IMMP2L, LOC100858869, LOC101750251,
LOC107051826, MBNL1, NEO1, PAPOLB, PXDN, RNF114, RPS6KA6, SCN9A, SELENOT, SNX32, SPTBN1, STT3B, UBE2V2, UPB1, VEZT, ZC3H12A

Transcript models since retired from RefSeq, score 80 or more (110):
- XM_001234538
- XM_004937722
- XM_004937723
- XM_004937725
- XM_004937731
- XM_004938188
- XM_004938271
- XM_004939307
- XM_004947076
- XM_004947726
- XM_004948523
- XM_015276865
- XM_015277314
- XM_015277315
- XM_015277316
- XM_015277523
- XM_015277530
- XM_015278191
- XM_015278513
- XM_015278514
- XM_015278515
- XM_015278735
- XM_015278736
- XM_015278738
- XM_015278739
- XM_015278740
- XM_015278742
- XM_015279053
- XM_015280597
- XM_015281103
- XM_015281926
- XM_015281927
- XM_015282331
- XM_015282980
- XM_015284399
- XM_015284495
- XM_015284496
- XM_015284497
- XM_015284498
- XM_015284499
- XM_015284500
- XM_015284501
- XM_015284502
- XM_015284505
- XM_015284730
- XM_015286220
- XM_015286592
- XM_015286762
- XM_015286763
- XM_015286764
- XM_015286765
- XM_015286766
- XM_015286767
- XM_015286769
- XM_015288794
- XM_015288799
- XM_015288805
- XM_015288813
- XM_015289593
- XM_015289594
- XM_015289637
- XM_015290007
- XM_015290008
- XM_015290009
- XM_015290011
- XM_015290012
- XM_015290013
- XM_015290014
- XM_015290015
- XM_015290016
- XM_015290017
- XM_015290018
- XM_015290021
- XM_015290022
- XM_015290948
- XM_015290950
- XM_015290952
- XM_015291646
- XM_015291648
- XM_015291676
- XM_015291678
- XM_015292907
- XM_015292908
- XM_015292909
- XM_015292910
- XM_015292911
- XM_015292912
- XM_015292913
- XM_015292914
- XM_015292915
- XM_015292916
- XM_015292917
- XM_015292918
- XM_015292919
- XM_015293042
- XM_015294493
- XM_015294858
- XM_015295121
- XM_015297001
- XM_015297739
- XM_015298933
- XM_015298934
- XM_015299391
- XM_015299392
- XM_015299394
- XM_015299669
- XM_015299670
- XM_418070
- XM_418324
- XM_422021

microRNA: gga-miR-1667-3p
